negative regulation of nodal signaling pathway
Sus scrofa, Gene Ontology annotations

Any process that stops, prevents or reduces the frequency, rate or extent of nodal signaling pathway.

Identifier: GO:1900108
Synonyms: down regulation of nodal signaling; down regulation of nodal signaling pathway; down-regulation of nodal signaling; down-regulation of nodal signaling pathway; downregulation of nodal signaling; downregulation of nodal signaling pathway
Parent terms: is a negative regulation of activin receptor signaling pathway; is a regulation of nodal signaling pathway
Regulates: negatively regulates nodal signaling pathway
Aspect: biological process
Evidence codes: IBA biological aspect of ancestor

Genes annotated directly (2):
- CER1 (cerberus 1, DAN family BMP antagonist): involved in, IBA
- DACT2 (dishevelled binding antagonist of beta catenin 2): involved in, IBA
